Organism: Caenorhabditis elegans
Source: WormEnrichr library Coexpression Predicted GO Biological Process 2018
Set type: genes predicted for the term from their co-expression with genes already linked to it

Genes (157):
eel-1, pde-4, nxf-1, trk-1, smg-1, gpcp-1, itsn-1, let-765, pod-2, unc-40, gcy-28, qui-1, cnt-1, sma-9, psme-4, vps-54, unc-68, dhhc-8, cfi-1, chc-1, unc-73, par-4, rde-12, let-711, eat-6,
vps-15, hgap-2, unc-11, vab-1, zfp-1, dyn-1, F55F10.1, nhl-2, ikke-1, lin-41, tbc-14, hpo-11, par-1, jnk-1, pkc-1, unc-44, ncr-1, gbb-1, epg-5, daf-8, gei-17, mca-3, rme-8, unc-53, tsg-101,
daf-2, tbc-9, cmtr-1, hecd-1, dnj-25, grk-2, skn-1, olrn-1, zfh-2, camt-1, unc-13, rpm-1, vab-10, daf-4, snf-6, cand-1, mgl-2, Y54E2A.4, rbc-1, rbf-1, marc-6, ace-2, nca-2, cogc-1, emb-8,
ten-1, ttc-7, gap-3, gon-2, vps-11, egl-10, farl-11, pad-1, sax-7, mnk-1, fzr-1, dkf-2, unc-116, cyld-1, unc-79, hda-4, phkb-1, copa-1, egl-19, plx-1, acr-5, zyg-8, pifk-1A, pcf-11, gex-3,
zoo-1, tax-6, pezo-1, mrck-1, jac-1, lin-14, T04A8.7, pde-2, tat-5, tub-2, nsf-1, unc-2, npp-9, phka-1, rabx-5, egl-4, uba-1, mtm-6, dgk-1, lin-36, dagl-2, pmr-1, fbxl-3, unc-26, gck-4,
unc-33, pitr-1, nkb-1, magi-1, egl-8, hif-1, hipr-1, pde-6, ptp-3, lrp-2, tftc-1, vps-35, lin-59, daf-5, sec-16A.1, uso-1, plc-1, slo-1, unc-16, ssl-1, ints-1, tbc-17, kcc-2, tol-1, unc-14,
abts-3, agef-1, vps-50, syg-1, C01F1.6, cept-2, trpp-8

Gene set: positive regulation of cellular component organization (GO:0051130)
